# NELFB (negative elongation factor complex member B)

Organism: Homo sapiens
Source: TFLink, small-scale evidence

Targets (1):
- TFF1 (trefoil factor 1): inferred by curator [TRRUST]; PMID 16452188, 29087512, 17043641
